PMC2953497__F10
Homo sapiens, Harmonizome dataset PFOCR Pathway Figure Associations 2023

Tumor Necrosis FactorA Regulates Distinct Molecular Pathways and Gene Networks in Cultured Skeletal Muscle Cells (Pathway Figure Optical Character Recognition, )

Study: PMC2953497
Link: https://pfocr.wikipathways.org/figures/PMC2953497__F10.html
Set type: pathway

Genes (25):
NOTCH1 ASB2 SMAD5 POM121 FBXW11 PCOLCE NFKB2 NFKBIA BRCA1 SERPINH1 REG3A UBB SP4 RPS26 RPS14 JAG2 EGR1 HMGCS1 FOXS1 ATP2A2 SMAD1 RPS27 FBXL20 KLK10 SMURF1
